Organism: Saccharomyces cerevisiae S288C
Source: Saccharomyces Genome Database phenotype annotations

Genes whose perturbation gives this phenotype (3):
- DNM1 (dynamin-related GTPase DNM1): null, classical genetics, actin depolymerization-induced rapid mitochondrial fragmentation is blocked PMID:20505073
- MDM36 (Mdm36p): null, classical genetics, actin depolymerization-induced rapid mitochondrial fragmentation is blocked PMID:20505073
- NUM1 (Num1p): null, classical genetics, actin depolymerization-induced rapid mitochondrial fragmentation is blocked PMID:20505073

Phenotype: mitochondrial morphology: abnormal (latrunculin A)
Parent terms: is a mitochondrial morphology: abnormal
